GOMF_CALCIUM_DEPENDENT_PROTEIN_SERINE_THREONINE_KINASE_ACTIVITY
Mus musculus, MSigDB 2026.2.Mm, GO molecular function

calcium-dependent protein serine/threonine kinase activity

Exact source: GO:0009931

Members (12):
Mapkapk3 Mapkapk5 Prkcb Prkcg Prkce Mknk2 Prkcz Mknk1 Mapkapk2 Prkcd Camk4 Prkca
